GAMBOGIC AMIDE
Homo sapiens, DGIdb

Targets (6):
- MAPK3 (mitogen-activated protein kinase 3): DTC
- NTRK3 (neurotrophic receptor tyrosine kinase 3): DTC
- MAPK1 (mitogen-activated protein kinase 1): DTC
- NTRK1 (neurotrophic receptor tyrosine kinase 1): DTC
- AKT1 (AKT serine/threonine kinase 1): DTC
- NTRK2 (neurotrophic receptor tyrosine kinase 2): DTC
